# centromeric DNA binding

Organism: Macaca mulatta
Source: Gene Ontology annotations
Aspect: molecular function
Evidence codes: IBA biological aspect of ancestor; IEA electronic annotation

Binding to a centromere, a region of chromosome where the spindle fibers attach during mitosis and meiosis.

Genes annotated directly (3):
- MSH2 (mutS homolog 2): enables, IEA
- CENPC (centromere protein C): enables, IEA; IBA
- MLH3 (mutL homolog 3): enables, IBA

Identifier: GO:0019237
Synonyms: centromere binding
Parent terms: is a sequence-specific double-stranded DNA binding
